# pattern recognition receptor signaling pathway

Organism: Homo sapiens
Source: miEAA, miRPathDB GO Biological process mature

microRNAs (19):
hsa-miR-130a-3p, hsa-miR-130b-3p, hsa-miR-142-3p, hsa-miR-146a-5p, hsa-miR-200b-3p, hsa-miR-200c-3p, hsa-miR-21-5p, hsa-miR-29a-3p, hsa-miR-29b-3p, hsa-miR-301a-3p, hsa-miR-301b-3p, hsa-miR-34a-5p, hsa-miR-3666, hsa-miR-3675-5p, hsa-miR-376c-3p, hsa-miR-4295, hsa-miR-454-3p, hsa-miR-518c-3p, hsa-miR-96-5p
